Disease: acrocapitofemoral dysplasia
Species: Homo sapiens
Database: GenCC gene-disease validity submissions
Identifier: MONDO:0011907

Genes (1):
- IHH (Indian hedgehog signaling molecule): limited (autosomal recessive, Ambry Genetics); strong (autosomal recessive, Labcorp Genetics (formerly Invitae)) PMID:12566523 PMID:12632327; supportive (autosomal recessive, Orphanet) PMID:12632327; definitive (autosomal recessive, G2P) PMID:12632327; 1 more
